# L-alanine:2-oxoglutarate transaminase activity

Organism: Danio rerio
Source: Gene Ontology annotations
Aspect: molecular function
Evidence codes: IEA electronic annotation; ISS sequence or structural similarity

Catalysis of the reaction: L-alanine + 2-oxoglutarate = pyruvate + L-glutamate.

Genes annotated directly (4):
- gpt (glutamic--pyruvic transaminase): enables, IEA; ISS
- gpt2 (glutamic--pyruvic transaminase 2): enables, IEA
- gptl (glutamic--pyruvic transaminase-like): enables, IEA
- si:ch211-217a12.1 (si:ch211-217a12.1): enables, IEA

Identifier: GO:0004021
Synonyms: L-alanine:2-oxoglutarate aminotransferase activity
Parent terms: is a L-alanine:oxo-acid transaminase activity
